conduct disorder
Drosophila melanogaster, Alliance of Genome Resources disease annotations

A specific developmental disorder marked by a pattern of repetitive behavior wherein the rights of others or social norms are violated.

Identifier: DOID:12995
Synonyms: behavior disorder; conduct disorders
Parent terms: is a Attention Deficit and Disruptive Behavior Disorders
Evidence codes: IEA electronic annotation

Associated genes (6):
- 5-HT1A (5-hydroxytryptamine (serotonin) receptor 1A): implicated via orthology, IEA based on HTR1B (Hsa)
- 5-HT1B (5-hydroxytryptamine (serotonin) receptor 1B): implicated via orthology, IEA based on HTR1B (Hsa)
- Argp (Arginine phosphatase): implicated via orthology, IEA based on ACP1 (Hsa)
- CG14297 (uncharacterized protein): implicated via orthology, IEA based on ACP1 (Hsa)
- primo-1 (primo-1): implicated via orthology, IEA based on ACP1 (Hsa)
- primo-2 (primo-2): implicated via orthology, IEA based on ACP1 (Hsa)
